Organism: Homo sapiens
Source: Harmonizome
Sets of proteins targeted by drugs by manual literature curation

ALB (Cefpiramide; A third-generation cephalosporin antibiotic with [(1-methyl-1H-tetrazol-5-yl)sulfanyl]methyl and (R)-2-{[(4-hydroxy-6-methylpyridin-3-yl)carbonyl]amino}-2-(4-hydroxyphenyl)acetamido groups at positions 3 and 7, respectively, of the cephem skeleton. It has a broad spectrum of antibacterial activity. (Chemical Entities of Biological Interest Ontology, CHEBI_59213))
F2 (N-(4-carbamimidoylbenzyl)-1-(3-phenylpropanoyl)-L-prolinamide)
ADA (FR221647)
SRC (RU82197)
MAOB (Iproniazid)
LSS (R048-8071)
ADRB1, LCT (2-HYDROXYMETHYL-6-OCTYLSULFANYL-TETRAHYDRO-PYRAN-3,4,5-TRIOL)
TOP2A (SP1049C)
NR3C2 (Desoxycorticosterone Pivalate)
HRH1 (Tripelennamine)
HRH1 (Clofedanol)
CHRNA7 (GTS-21)
SCN1A, SCN2A, SCN3A, SCN8A (Tetrodotoxin; A quinazoline alkaloid that is a marine toxin isolated from fish such as puffer fish. It has been shown to exhibit potential neutotoxicity due to its ability to block voltage-gated sodium channels. (Chemical Entities of Biological Interest Ontology, CHEBI_9506))
TST (S-Mercaptocysteine)
COMT, CYP2C9 (Tolcapone)
ADORA2A (BMS068645)
AR (MDV3100)
ADH1C (N-1-Methylheptylformamide)
CALM1, TNNC1, TNNI3 (N-(6-Aminohexyl)-5-Chloro-1-Naphthalenesulfonamide)
TPI1 (Phosphoglycolohydroxamic Acid; The hydroxamate of phosphoglycolic acid. (Chemical Entities of Biological Interest Ontology, CHEBI_28475))
SCN10A (Dyclonine; N-Ethylpiperidine in which one of the hydrogens attached to the methyl group is substituted by a 4-butoxybenzoyl group. (Chemical Entities of Biological Interest Ontology, CHEBI_4724))
MMP8 (2-Thiomethyl-3-Phenylpropanoic Acid)
GSR (3-(Prop-2-Ene-1-Sulfinyl)-Propene-1-Thiol)
HRH1, HRH3 (Betahistine)
MAOB ((S)-(+)-2-[4-(FLUOROBENZYLOXY-BENZYLAMINO)PROPIONAMIDE])
AOX1, SLC22A7, SLC22A8, XDH (Allopurinol; A bicyclic structure comprising a pyrazole ring fused to a hydroxy-substituted pyrimidine ring. (Chemical Entities of Biological Interest Ontology, CHEBI_40279))
ESR2, NCOA1 (4-(4-HYDROXYPHENYL)-1-NAPHTHALDEHYDE OXIME)
CHRM1, CHRM2, CHRM3, CYP2A6, CYP2E1 (Pilocarpine)
SLC22A1, SLC22A6, SLC22A7, SLC22A8 (Ganciclovir; An oxopurine that is guanine substituted by a [(1,3-dihydroxypropan-2-yl)oxy]methyl group at position 9. Ganciclovir is an antiviral drug used to treat or prevent AIDS-related cytomegalovirus infections. (Chemical Entities of Biological Interest Ontology, CHEBI_465284))
ATP6V1A (Bafilomycin A1; The most used of the bafilomycins, a family of toxic macrolide antibiotics derived from Streptomyces griseus. (Chemical Entities of Biological Interest Ontology, CHEBI_22689))

Collection: DrugBank Drug Targets
